PMC6813882-NIHMS1526297-supplement-2.pdf-5-CCDC17 CCDC17
Homo sapiens, Enrichr library Rummagene transcription factors

Study: PMC6813882
Set type: gene sets mined from supplementary tables of open-access papers
Resource: https://rummagene.com/

Genes (37):
- CDK3 (cyclin dependent kinase 3)
- CCDC68 (coiled-coil domain containing 68)
- CD300LB (CD300 molecule like family member b)
- PSG9 (pregnancy specific beta-1-glycoprotein 9)
- CEACAM7 (CEA cell adhesion molecule 7)
- CD226 (CD226 molecule)
- CDH4 (cadherin 4)
- CCZ1 (CCZ1 vacuolar protein trafficking and biogenesis associated)
- CDH5 (cadherin 5)
- PSG7 (pregnancy specific beta-1-glycoprotein 7)
- CCL25 (C-C motif chemokine ligand 25)
- CCZ1B (CCZ1B vacuolar protein trafficking and biogenesis associated)
- CDK5RAP3 (CDK5 regulatory subunit associated protein 3)
- CDON (cell adhesion associated, oncogene regulated)
- CCR7 (C-C motif chemokine receptor 7)
- CCNL1 (cyclin L1)
- CEACAM6 (CEA cell adhesion molecule 6)
- PSG3 (pregnancy specific beta-1-glycoprotein 3)
- PSG6 (pregnancy specific beta-1-glycoprotein 6)
- CD8B (CD8 subunit beta)
- CD37 (CD37 molecule)
- CDH17 (cadherin 17)
- PSG4 (pregnancy specific beta-1-glycoprotein 4)
- PSG8 (pregnancy specific beta-1-glycoprotein 8)
- CDK7 (cyclin dependent kinase 7)
- CDK5RAP1 (CDK5RAP1 mitochondrial tRNA methylthiotransferase)
- CDC42BPG (CDC42 binding protein kinase gamma)
- CEACAM1 (CEA cell adhesion molecule 1)
- CCNDBP1 (cyclin D1 binding protein 1)
- CCHCR1 (coiled-coil alpha-helical rod protein 1)
- CD34 (CD34 molecule)
- CD8B2 (CD8B family member 2)
- CCT6B (chaperonin containing TCP1 subunit 6B)
- CDC26 (cell division cycle 26)
- PSG1 (pregnancy specific beta-1-glycoprotein 1)
- CEACAM5 (CEA cell adhesion molecule 5)
- CCS (copper chaperone for superoxide dismutase)
